PRR12 (Homo sapiens): relations recorded in curated interaction databases

PRR12 interacts with ALG13 (BioGRID) [PMID 29395067]; AR (IntAct/BioGRID) [PMID 33640491]; ARHGAP12 (BioGRID) [PMID 33961781]; CBX1 (BioGRID) [PMID 35271311]; CTBP1 (IntAct) [PMID 35016035]; DTX2 (BioGRID) [PMID 35198878]; ECT2 (BioGRID) [PMID 31586073]; ERG (IntAct/BioGRID) [PMID 35140242]; ESR1 (IntAct/BioGRID) [PMID 26487511, 31527615]; ESR2 (BioGRID) [PMID 29509190]; ETV4 (IntAct/BioGRID) [PMID 35140242]; EWSR1 (BioGRID) [PMID 24999758]; FASN (IntAct/BioGRID) [PMID 21988832]; FEV (IntAct/BioGRID) [PMID 35140242]; FGL1 (BioGRID) [PMID 33961781]; FOXI1 (IntAct/BioGRID) [PMID 35140242]; FOXL1 (IntAct/BioGRID) [PMID 35140242]; GATA2 (IntAct/BioGRID) [PMID 35140242]; GATA3 (IntAct/BioGRID) [PMID 35140242]; GCM1 (IntAct/BioGRID) [PMID 35140242]; GOLGA2 (BioGRID) [PMID 34079125]; H2BC21 (IntAct/BioGRID) [PMID 30021884]; H4C1 (BioGRID) [PMID 30804502]; H4C11 (BioGRID) [PMID 30804502]; H4C12 (BioGRID) [PMID 30804502].
PRR12 interacts with H4C13 (BioGRID) [PMID 30804502]; H4C14 (BioGRID) [PMID 30804502]; H4C15 (BioGRID) [PMID 30804502]; H4C16 (BioGRID) [PMID 30804502]; H4C2 (BioGRID) [PMID 30804502]; H4C3 (BioGRID) [PMID 30804502]; H4C4 (BioGRID) [PMID 30804502]; H4C5 (BioGRID) [PMID 30804502]; H4C6 (BioGRID) [PMID 30804502]; H4C8 (BioGRID) [PMID 30804502]; H4C9 (BioGRID) [PMID 30804502]; HNF1B (IntAct/BioGRID) [PMID 35140242]; HNF4A (IntAct/BioGRID) [PMID 35140242]; IRF4 (IntAct/BioGRID) [PMID 35140242]; IRF8 (IntAct/BioGRID) [PMID 35140242]; KIF14 (BioGRID) [PMID 31586073]; KLF15 (IntAct/BioGRID) [PMID 35140242]; KLF5 (IntAct/BioGRID) [PMID 35140242]; KLF8 (IntAct/BioGRID) [PMID 35140242]; LHX3 (IntAct/BioGRID) [PMID 35140242]; MAD2L1 (BioGRID) [PMID 33961781]; MAD2L2 (BioGRID) [PMID 30022168]; MAU2 (BioGRID) [PMID 31010829]; MEN1 (BioGRID) [PMID 35850772]; MYOD1 (IntAct/BioGRID) [PMID 35140242].
PRR12 interacts with NCBP2 (IntAct) [PMID 26382858]; NCBP3 (IntAct) [PMID 26382858]; NEK4 (IntAct/BioGRID) [PMID 25798074]; NFIA (IntAct/BioGRID) [PMID 35140242]; NFIB (IntAct/BioGRID) [PMID 35140242]; NFIC (IntAct/BioGRID) [PMID 35140242]; NFIX (IntAct/BioGRID) [PMID 35140242]; NUP35 (BioGRID) [PMID 32344865]; PAX2 (IntAct/BioGRID) [PMID 35140242]; PAX6 (IntAct/BioGRID) [PMID 35140242]; PAX7 (IntAct/BioGRID) [PMID 35140242]; PAX8 (IntAct/BioGRID) [PMID 35140242]; PAX9 (IntAct/BioGRID) [PMID 35140242]; PPP1CC (BioGRID) [PMID 30344098]; PUM1 (IntAct/BioGRID) [PMID 21988832]; RNH1 (BioGRID) [PMID 22939629]; SMC1A (BioGRID) [PMID 31010829]; SMC3 (BioGRID) [PMID 31010829]; SMG7 (BioGRID) [PMID 29395067]; SOD1 (IntAct/BioGRID) [PMID 26496610]; SOX15 (IntAct/BioGRID) [PMID 35140242]; SOX17 (IntAct/BioGRID) [PMID 35140242]; SOX2 (IntAct/BioGRID) [PMID 28794006, 35140242]; SOX7 (IntAct) [PMID 35016035]; SOX9 (IntAct/BioGRID) [PMID 35140242].
PRR12 interacts with SP7 (IntAct/BioGRID) [PMID 35140242]; STAG2 (BioGRID) [PMID 31010829]; TBR1 (IntAct/BioGRID) [PMID 35140242]; TBXT (IntAct/BioGRID) [PMID 35140242]; TEAD1 (IntAct/BioGRID) [PMID 35140242]; TIPARP (BioGRID) [PMID 35439318]; TLE3 (BioGRID) [PMID 37689310]; TLX1 (IntAct/BioGRID) [PMID 35140242]; TLX2 (IntAct/BioGRID) [PMID 35140242]; TLX3 (IntAct/BioGRID) [PMID 35140242]; TOP3B (BioGRID) [PMID 35748872]; TP53BP1 (IntAct/BioGRID) [PMID 29656893]; TRIM37 (BioGRID) [PMID 32908313]; USP7 (BioGRID) [PMID 22939629]; VIRMA (BioGRID) [PMID 29507755].